Organism: Danio rerio
Source: FishEnrichr library Phenotype GeneRIF Predicted zscore
Set type: genes predicted for the term from their co-expression with genes already linked to it

Genes (80):
ltbp3, gpc4, mmp15b, ephb4b, vangl2, foxc1a, plod1a, wls, igf2bp1, flt1, cav1, gata5, flii, fn1a, cmlc1, adgra2, dock1, ehd1b, hspb7, jam3b, kdr, erbb2, rab11a, lama5, fbn3,
tbx20, frem1b, amotl2a, flncb, ptch2, hmcn2, heg1, angptl2b, tbx2b, myo1cb, kank2, trpv4, myh10, il6st, gas6, nppa, fgfr1a, ajuba, rhoua, ppp2r3a, lfng, igf2b, kdrl, gata6, prdm5,
dtnba, myo18ab, zeb1b, tnnt2a, ephb4a, rock2a, krt8, sox18, net1, akt2, wnt5b, sele, macf1a, vclb, tie1, bmp10, lamb1a, notch1b, tgfb3, dusp6, plxnb2a.1, pard6gb, itga5, kdm6ba, mcamb,
egfl7, col18a1a, yap1, cemip2, ybx1

Gene list: adherens junction maintenance
